VA6
Caenorhabditis elegans, Alliance of Genome Resources curated wild-type expression

Ventral cord motor neuron, innervates ventral body muscles

Identifier: WBbt:0004862
Parent terms: is a ventral cord neuron; is a VA neuron

Genes expressed here (36):
- ace-2 (Carboxylic ester hydrolase): (Nematoda Life Stage, in situ reporter) PMID:26705699
- acr-2 (Acetylcholine receptor subunit beta-type acr-2): (Nematoda Life Stage, in situ reporter) PMID:33378642
- bnc-1 (Basonuclin zinc finger protein homolog): (larva Ce, expression assay) PMID:28677525; (adult Ce, expression assay) PMID:28677525
- ceh-100 (Homeobox domain-containing protein): (L4 larva Ce, expression assay) PMID:32814896
- ceh-13 (Homeobox protein ceh-13): (L4 larva Ce, in situ reporter) PMID:32814896
- ceh-18 (Homeobox protein ceh-18;POU domain protein): (L4 larva Ce, in situ reporter) PMID:32814896
- ceh-20 (Homeobox protein ceh-20): (L4 larva Ce, expression assay) PMID:32814896
- ceh-21 (Homeobox protein ceh-21): (L4 larva Ce, in situ reporter) PMID:32814896
- ceh-30 (Homeobox protein ceh-30): (L4 larva Ce, in situ reporter) PMID:32814896
- ceh-38 (Homeobox protein ceh-38;One cut domain family member): (L4 larva Ce, in situ reporter) PMID:32814896
- ceh-39 (Homeobox protein ceh-39): (L4 larva Ce, in situ reporter) PMID:32814896
- ceh-41 (Homeobox domain-containing protein): (L4 larva Ce, in situ reporter) PMID:32814896
- ceh-44 (Homeobox protein cut-like ceh-44): (L4 larva Ce, expression assay) PMID:32814896
- ceh-48 (One cut domain family member): (L4 larva Ce, in situ reporter) PMID:32814896
- ceh-58 (Homeobox domain-containing protein): (L4 larva Ce, expression assay) PMID:32814896
- ceh-74 (Homeobox domain-containing protein): (L4 larva Ce, in situ reporter) PMID:32814896
- ceh-82 (Homeobox domain-containing protein): (L4 larva Ce, in situ reporter) PMID:32814896
- ceh-88 (Homeobox domain-containing protein): (L4 larva Ce, in situ reporter) PMID:32814896
- ceh-89 (Homeodomain-only protein): (L4 larva Ce, expression assay) PMID:32814896
- cfi-1 (AT-rich interactive domain-containing protein cfi-1): (adult Ce, in situ reporter) PMID:28677525; (larva Ce, in situ reporter) PMID:28677525
- cho-1 (High-affinity choline transporter 1): (Nematoda Life Stage, in situ reporter) PMID:26705699
- dbl-1 (Protein dbl-1): (Nematoda Life Stage, in situ reporter) PMID:9847238
- del-1 (Amiloride-sensitive sodium channel subunit alpha;Degenerin del-1): (L3 larva Ce, in situ reporter) PMID:28677525; (adult Ce, in situ reporter) PMID:28677525; 2 more
- exc-7 (RRM domain-containing protein): (newly molted young adult hermaphrodite Ce, expression assay) PMID:32550450
- lin-39 (Homeobox protein lin-39): (L4 larva Ce, in situ reporter) PMID:32814896; (Nematoda Life Stage, expression assay) PMID:31902393; 1 more
- lin-41 (Protein lin-41): (Nematoda Life Stage, expression assay) PMID:35622497
- mab-5 (Homeobox protein mab-5): (L4 larva Ce, in situ reporter) PMID:32814896; (Nematoda Life Stage, in situ reporter) PMID:35226663
- nmgp-1 (Neuronal Membrane GlycoProtein): (adult hermaphrodite Ce, in situ reporter) PMID:34816431
- nsy-7 (Transcription factor nsy-7): (L4 larva Ce, in situ reporter) PMID:32814896
- pag-3 (Zinc finger protein GFI1 homolog pag-3): (Nematoda Life Stage, immunohistochemistry) PMID:11923211; (Nematoda Life Stage, in situ reporter) PMID:9169852
- unc-17 (Vesicular acetylcholine transporter unc-17): (Nematoda Life Stage, in situ reporter) PMID:26705699
- unc-3 (Transcription factor unc-3): (Nematoda Life Stage, expression assay) PMID:31902393
- unc-4 (Homeobox protein unc-4): (L4 larva Ce, expression assay) PMID:32814896
- unc-6 (Netrin unc-6): (Nematoda Life Stage, in situ reporter) PMID:8562088
- unc-62 (Homeobox protein unc-62): (L4 larva Ce, in situ reporter) PMID:32814896
- zfh-2 (Zinc Finger and Homeobox;Zinc finger homeobox protein 4;Zinc finger protein): (L4 larva Ce, expression assay) PMID:32814896
